500 genes down-regulated by SARS-CoV-2 in mouse Lung cells at 3 dpi from GSE162113
Mus musculus, Enrichr library COVID-19 Related Gene Sets 2021

Study: GSE162113
Set type: gene sets from coronavirus studies: infection signatures, host interactors and screen hits
Resource: https://maayanlab.cloud/covid19/

Genes (382):
Ky, Avpr1a, Cdh26, Nr4a3, Usp35, Diras2, Ints3, Cacna1a, Jade2, Mogs, Clasrp, Adprhl1, S100a7a, Spon2, Ahdc1, Tnc, Sv2c, Polr3d, Trmt61a, Sfpq, Prox1, Lrrc71, Ints2, Uba5, Tspoap1,
Nol9, Idi1, Pcyt2, Plec, Egfr, Rasa2, Sh3pxd2a, Ttpal, Piezo2, Creb3l1, Plxna3, Usp37, Adamts17, Rtp3, Inpp4b, Lrtm1, Dusp8, Hyou1, Dvl1, Ankk1, Synpo2, Stxbp1, Ppp1r26, Tox2, Tnni3k,
Chst1, Cfap74, Blcap, Ttf1, Ttll3, Myo5c, Mnd1, Noct, Hmgcs1, Fhl2, Mcc, Hsph1, Mns1, Dqx1, Sugp2, Ddx55, Plod2, Tg, Stk36, Nek8, Acap1, Fbxl19, Dnaaf3, Chordc1, Gfra2,
Ttc3, Ube2v1, Itgb1bp2, Lman2l, Hmgcr, Fubp1, Miga2, Tars2, Zscan20, Srpk1, Jmjd6, Mettl16, Prg4, Qprt, Urb1, Unc5cl, Pus7, Igsf9b, Wdr12, Adat1, Nova1, Hspa12b, Pcdhgc5, Hps4, Rbm14,
Rexo4, Ccdc117, Cttnbp2, Mmab, Leo1, Cox17, Cntn1, Pcdh1, Mus81, Hrc, Rbm12, Col5a3, Tmem201, Cdh24, Cntnap1, Dapk1, Amigo1, Efnb3, Klf7, Kcnj5, Slc45a3, Gprasp1, Sh2b1, Arid3b, Bmal1,
Grwd1, Yipf7, Hspa4l, Il23r, Scart1, Zmat4, Msc, Ptk6, Sh3rf3, St13, Myocd, Hsp90ab1, Npas2, Slc7a6, Cdkn1a, Daw1, Izumo4, Amph, Foxk2, Ccdc136, Syvn1, Cabp1, Ahcyl2, Senp8, Nfil3,
Camsap1, Cpt1b, Lrig1, Hdac10, Apex2, Trim65, Slc39a14, Pcyox1l, Dnajb1, Camk2b, Fastkd1, Txndc11, Mst1r, Il1r1, Foxs1, Snph, Jag2, Ankrd33b, Thbs1, Col12a1, Dpy19l3, Mat2a, Hsp90aa1, Rab6b, Crip3,
Telo2, Pde4dip, Ar, Fam124b, Col5a1, Ankrd13b, Grip2, Zbtb40, Bcl6, Ccdc137, Flnc, Serpinh1, Peg10, Mapk11, Gpr156, Bhlha15, Foxa1, Cad, Ppara, Ipo4, Bag3, Rbm6, Zkscan3, Tbx3, Asb14,
Zdbf2, Aspg, Dusp1, Tbc1d4, Dph2, Ldhal6b, Smpd3, Cacna1b, Ccl28, Lss, Prkd2, Med20, Ubqln4, Hs3st3b1, Pcdh12, Rgs6, Smyd5, Dnajb2, Dhcr7, Kbtbd8, Plp1, Olig3, Pla2g4b, Chchd2l2, Mapt,
Pcdhga12, Ikzf4, Dhx29, Dnah10, Usp10, Stip1, Pabpn1, Pprc1, Rbm28, Dnm3, Ccnjl, Prdm15, Slc15a2, Fam222b, Scn7a, Prrt4, Ccr3, Cap2, Caskin1, Dtx4, Tmc7, Mdn1, Clmp, Bicd2, Palld,
Usp31, Vav2, Polr3e, Ears2, Dnase1l2, Trim8, Asxl3, Cars2, Ubfd1, Hspa5, Rasgrp2, Ccdc134, Slc25a35, Rasl11a, Mettl1, Pogk, Pknox1, Pwp2, Rab4b, Wdr4, Samd1, Npas4, Hspa1a, Slc47a1, Hspa2,
Ints1, Traf5, Irf2bp2, Snrnp48, Slc24a3, Cilp2, Syngap1, Ptpn23, Adam12, Opcml, Atad3a, Piga, Kcng2, Srebf2, Atg16l2, Rbm20, Map1s, Pomt1, Homer1, Jmjd7, Myo1e, Banp, Tmem108, Tubg2, Hsd17b7,
Fktn, Six5, Tymp, Flrt3, Xpnpep2, Adam8, Chka, Ppp1r3c, Il18r1, Hspa12a, Mtmr4, Timm10b, Ncoa5, Cacna1g, Gramd1a, Tnr, Aacs, Acrbp, Cep95, Dpp9, Hspd1, Lmtk2, Nfya, Serpina10, Scn3a,
Hhatl, Atat1, Rin3, Ddx51, Hspa8, Armc6, Bckdhb, P4ha1, Polr1b, Nop58, Ly6k, Dnaja1, Snapc4, Hspa1b, Mylk4, Fchsd1, Gfpt1, Ldlr, Tnfrsf25, Ret, Morc4, Armc2, Mfsd2a, Prmt7, Ttc21a,
Wdcp, Zdhhc18, Whrn, Heatr1, Chtf8, Mylk3, Ttll4, Nacad, Ntrk2, Prdm2, Neurl4, Trim3, Ncam1, Itga10, Myl2, Slc1a7, Gldc, Ctrl, Gprasp2, Taf1a, Bms1, Dlec1, Ppp1r16b, Slc5a3, Samd15,
Usp11, Nkd2, Tuft1, Colq, Tln2, Bmp7, Ank2
